Organism: Homo sapiens
Source: Enrichr library Achilles fitness
Set type: genes whose shRNA knockdown changes the fitness of a cancer cell line more than in other lines
Resource: http://www.broadinstitute.org/achilles

Fitness increased (115):
- ADCYAP1R1 (ADCYAP receptor type I)
- ADPGK (ADP dependent glucokinase)
- AKNA (AT-hook transcription factor)
- ALDH1B1 (aldehyde dehydrogenase 1 family member B1)
- ANXA8 (annexin A8)
- ARID1B (AT-rich interaction domain 1B)
- BCR (BCR activator of RhoGEF and GTPase)
- BRPF3 (bromodomain and PHD finger containing 3)
- BRWD1 (bromodomain and WD repeat domain containing 1)
- CABP1 (calcium binding protein 1)
- CACNA2D4 (calcium voltage-gated channel auxiliary subunit alpha2delta 4)
- CACNB4 (calcium voltage-gated channel auxiliary subunit beta 4)
- CAMK4 (calcium/calmodulin dependent protein kinase IV)
- CCND3 (cyclin D3)
- CDC37 (cell division cycle 37, HSP90 cochaperone)
- CDK19 (cyclin dependent kinase 19)
- CIRSR (corepressor of RBPJ and splicing regulator)
- CLEC3B (C-type lectin domain family 3 member B)
- CNBP (CCHC-type zinc finger nucleic acid binding protein)
- CYP17A1 (cytochrome P450 family 17 subfamily A member 1)
- DBH (dopamine beta-hydroxylase)
- DEGS1 (delta 4-desaturase, sphingolipid 1)
- DRD2 (dopamine receptor D2)
- DSG4 (desmoglein 4)
- DTX3L (deltex E3 ubiquitin ligase 3L)
- EFEMP1 (EGF-like fibulin extracellular matrix protein 1)
- EP300 (EP300 lysine acetyltransferase)
- FBXL20 (F-box and leucine rich repeat protein 20)
- FCGR2A (Fc gamma receptor IIa)
- FCGR2C (Fc gamma receptor IIc (gene/pseudogene))
- FZD3 (frizzled class receptor 3)
- GALNT18 (polypeptide N-acetylgalactosaminyltransferase 18)
- GALNT7 (polypeptide N-acetylgalactosaminyltransferase 7)
- GATAD2A (GATA zinc finger domain containing 2A)
- GRIA4 (glutamate ionotropic receptor AMPA type subunit 4)
- GTF2A1L (general transcription factor IIA subunit 1 like)
- HCFC2 (host cell factor C2)
- HNF4G (hepatocyte nuclear factor 4 gamma)
- HNRNPLL (heterogeneous nuclear ribonucleoprotein L like)
- HOXA6 (homeobox A6)
- HSPA1A (heat shock protein family A (Hsp70) member 1A)
- HTR2B (5-hydroxytryptamine receptor 2B)
- IFT27 (intraflagellar transport 27)
- IGFBP6 (insulin like growth factor binding protein 6)
- INHBA (inhibin subunit beta A)
- KRR1 (KRR1 small subunit processome component)
- MAGI1 (membrane associated guanylate kinase, WW and PDZ domain containing 1)
- MAPK4 (mitogen-activated protein kinase 4)
- MDM2 (MDM2 proto-oncogene)
- MDM4 (MDM4 regulator of p53)
- MELK (maternal embryonic leucine zipper kinase)
- METTL14 (methyltransferase 14, N6-adenosine-methyltransferase non-catalytic subunit)
- MFHAS1 (multifunctional ROCO family signaling regulator 1)
- MLC1 (modulator of VRAC current 1)
- MLKL (mixed lineage kinase domain like pseudokinase)
- MMP28 (matrix metallopeptidase 28)
- MNT (MAX network transcriptional repressor)
- NAAA (N-acylethanolamine acid amidase)
- NELL1 (neural EGFL like 1)
- NUAK1 (NUAK family kinase 1)
- NUDT9 (nudix hydrolase 9)
- OGDH (oxoglutarate dehydrogenase)
- PAN2 (poly(A) specific ribonuclease subunit PAN2)
- PBX1 (PBX homeobox 1)
- PCDH15 (protocadherin related 15)
- PCDHB9 (protocadherin beta 9)
- PDE6G (phosphodiesterase 6G)
- PLK4 (polo like kinase 4)
- PLSCR4 (phospholipid scramblase 4)
- POLR2H (RNA polymerase II, I and III subunit H)
- POP5 (POP5 ribonuclease P/MRP subunit)
- PPM1D (protein phosphatase, Mg2+/Mn2+ dependent 1D)
- PPP2CA (protein phosphatase 2 catalytic subunit alpha)
- PRKDC (protein kinase, DNA-activated, catalytic subunit)
- PTRH2 (peptidyl-tRNA hydrolase 2)
- RAPH1 (Ras association (RalGDS/AF-6) and pleckstrin homology domains 1)
- RBKS (ribokinase)
- RBM19 (RNA binding motif protein 19)
- RRAGA (Ras related GTP binding A)
- SATL1 (spermidine/spermine N1-acetyl transferase like 1)
- SEMA5A (semaphorin 5A)
- SEMA6D (semaphorin 6D)
- SLC16A1 (solute carrier family 16 member 1)
- SLC37A1 (solute carrier family 37 member 1)
- SLC4A5 (solute carrier family 4 member 5)
- SLITRK4 (SLIT and NTRK like family member 4)
- SPINK1 (serine peptidase inhibitor Kazal type 1)
- SRPRA (SRP receptor subunit alpha)
- SSX4 (SSX family member 4)
- SSX4B (SSX family member 4B)
- SSX5 (SSX family member 5)
- STAMBPL1 (STAM binding protein like 1)
- STEAP3 (STEAP3 metalloreductase)
- TACC3 (transforming acidic coiled-coil containing protein 3)
- TAS2R42 (taste 2 receptor member 42)
- TCN2 (transcobalamin 2)
- TDRD9 (tudor domain containing 9)
- TIMP3 (TIMP metallopeptidase inhibitor 3)
- TRAIP (TRAF interacting protein)
- TRIM43 (tripartite motif containing 43)
- TRIM43B (tripartite motif containing 43B)
- TRUB2 (TruB pseudouridine synthase family member 2)
- TUBA3C (tubulin alpha 3c)
- UBR5 (ubiquitin protein ligase E3 component n-recognin 5)
- UGT2B15 (UDP glucuronosyltransferase family 2 member B15)
- ULBP3 (UL16 binding protein 3)
- USP1 (ubiquitin specific peptidase 1)
- UTRN (utrophin)
- WARS1 (tryptophanyl-tRNA synthetase 1)
- WDR90 (WD repeat domain 90)
- WHR1 (winged helix repair factor 1)
- ZEB2 (zinc finger E-box binding homeobox 2)
- ZNF439 (zinc finger protein 439)
- ZNF780B (zinc finger protein 780B)
- ZNF792 (zinc finger protein 792)

Fitness decreased (130):
- ZNF200 (zinc finger protein 200)
- APEX1 (apurinic/apyrimidinic endodeoxyribonuclease 1)
- ANK2 (ankyrin 2)
- BAZ1B (bromodomain adjacent to zinc finger domain 1B)
- SCD (stearoyl-CoA desaturase)
- GBX1 (gastrulation brain homeobox 1)
- FBXO21 (F-box protein 21)
- SLC6A8 (solute carrier family 6 member 8)
- ADSL (adenylosuccinate lyase)
- TGM5 (transglutaminase 5)
- NAA15 (N-alpha-acetyltransferase 15, NatA auxiliary subunit)
- USP5 (ubiquitin specific peptidase 5)
- SSBP2 (single stranded DNA binding protein 2)
- JOSD1 (Josephin domain containing 1)
- FERMT1 (FERM domain containing kindlin 1)
- EIF4A3 (eukaryotic translation initiation factor 4A3)
- PHLPP2 (PH domain and leucine rich repeat protein phosphatase 2)
- KRT4 (keratin 4)
- CNP (2',3'-cyclic nucleotide 3' phosphodiesterase)
- KLF5 (KLF transcription factor 5)
- DNAJB4 (DnaJ heat shock protein family (Hsp40) member B4)
- PSKH1 (protein serine kinase H1)
- LARS1 (leucyl-tRNA synthetase 1)
- AP2S1 (adaptor related protein complex 2 subunit sigma 1)
- USP9X (ubiquitin specific peptidase 9 X-linked)
- PRDM10 (PR/SET domain 10)
- LILRA4 (leukocyte immunoglobulin like receptor A4)
- IRF2BPL (interferon regulatory factor 2 binding protein like)
- CTNNB1 (catenin beta 1)
- GEMIN2 (gem nuclear organelle associated protein 2)
- AKAP10 (A-kinase anchoring protein 10)
- NRF1 (nuclear respiratory factor 1)
- SPOCK3 (SPARC (osteonectin), cwcv and kazal like domains proteoglycan 3)
- PHF1 (PHD finger protein 1)
- SLC25A22 (solute carrier family 25 member 22)
- ZNF595 (zinc finger protein 595)
- CBLL2 (Cbl proto-oncogene like 2)
- ICAM5 (intercellular adhesion molecule 5)
- ARF4 (ARF GTPase 4)
- M6PR (mannose-6-phosphate receptor, cation dependent)
- USP7 (ubiquitin specific peptidase 7)
- DOCK5 (dedicator of cytokinesis 5)
- KIR2DS4 (killer cell immunoglobulin like receptor, two Ig domains and short cytoplasmic tail 4 (gene/pseudogene))
- NSMCE1 (NSE1 component of SMC5/6 complex)
- WNT4 (Wnt family member 4)
- H3C11 (H3 clustered histone 11)
- ATP6V1B2 (ATPase H+ transporting V1 subunit B2)
- DHX8 (DEAH-box helicase 8)
- SKIL (SKI like proto-oncogene)
- CLNS1A (chloride nucleotide-sensitive channel 1A)
- COX7A1 (cytochrome c oxidase subunit 7A1)
- TRAFD1 (TRAF-type zinc finger domain containing 1)
- EDF1 (endothelial differentiation related factor 1)
- TPST2 (tyrosylprotein sulfotransferase 2)
- DDX19B (DEAD-box helicase 19B)
- MORC1 (MORC family CW-type zinc finger 1)
- MICA (MHC class I polypeptide-related sequence A)
- MYL12B (myosin light chain 12B)
- PSMC5 (proteasome 26S subunit, ATPase 5)
- SLC30A8 (solute carrier family 30 member 8)
- PRDX6 (peroxiredoxin 6)
- USP10 (ubiquitin specific peptidase 10)
- NID1 (nidogen 1)
- RGL4 (ral guanine nucleotide dissociation stimulator like 4)
- TEAD1 (TEA domain transcription factor 1)
- PSMA4 (proteasome 20S subunit alpha 4)
- PSMB1 (proteasome 20S subunit beta 1)
- OSTM1 (osteoclastogenesis associated transmembrane protein 1)
- DLG2 (discs large MAGUK scaffold protein 2)
- ENSA (endosulfine alpha)
- RAB31 (RAB31, member RAS oncogene family)
- VPS28 (VPS28 subunit of ESCRT-I)
- EIF2B4 (eukaryotic translation initiation factor 2B subunit delta)
- RNF138 (ring finger protein 138)
- GRK2 (G protein-coupled receptor kinase 2)
- TFRC (transferrin receptor)
- AGAP2 (ArfGAP with GTPase domain, ankyrin repeat and PH domain 2)
- PAFAH1B1 (platelet activating factor acetylhydrolase 1b regulatory subunit 1)
- TGIF1 (TGFB induced factor homeobox 1)
- CELA1 (chymotrypsin like elastase 1)
- INSM2 (INSM transcriptional repressor 2)
- ACACA (acetyl-CoA carboxylase alpha)
- SLC6A10P (solute carrier family 6 member 10, pseudogene)
- TRAF3 (TNF receptor associated factor 3)
- ENPP5 (ectonucleotide pyrophosphatase/phosphodiesterase family member 5)
- KCNJ2 (potassium inwardly rectifying channel subfamily J member 2)
- HAUS1 (HAUS augmin like complex subunit 1)
- SKA2 (spindle and kinetochore associated complex subunit 2)
- PAICS (phosphoribosylaminoimidazole carboxylase and phosphoribosylaminoimidazolesuccinocarboxamide synthase)
- TMED2 (transmembrane p24 trafficking protein 2)
- MED30 (mediator complex subunit 30)
- ZBTB22 (zinc finger and BTB domain containing 22)
- TUBGCP3 (tubulin gamma complex component 3)
- OAZ1 (ornithine decarboxylase antizyme 1)
- TRIM48 (tripartite motif containing 48)
- NUP205 (nucleoporin 205)
- POLR2K (RNA polymerase II, I and III subunit K)
- RAB33A (RAB33A, member RAS oncogene family)
- CIC (capicua transcriptional repressor)
- CYLD (CYLD lysine 63 deubiquitinase)
- SLC5A3 (solute carrier family 5 member 3)
- BCL2L1 (BCL2 like 1)
- PEX11B (peroxisomal biogenesis factor 11 beta)
- SALL1 (spalt like transcription factor 1)
- TRIM49D2 (tripartite motif containing 49D2)
- H1-7 (H1.7 linker histone)
- EIF2B3 (eukaryotic translation initiation factor 2B subunit gamma)
- UGP2 (UDP-glucose pyrophosphorylase 2)
- RREB1 (ras responsive element binding protein 1)
- GRHL2 (grainyhead like transcription factor 2)
- NUP214 (nucleoporin 214)
- YWHAZ (tyrosine 3-monooxygenase/tryptophan 5-monooxygenase activation protein zeta)
- MICU1 (mitochondrial calcium uptake 1)
- SREBF2 (sterol regulatory element binding transcription factor 2)
- ASAH2 (N-acylsphingosine amidohydrolase 2)
- TRIM53AP (tripartite motif containing 53A, pseudogene)
- MTCH2 (mitochondrial carrier 2)
- CASP8AP2 (caspase 8 associated protein 2)
- SMARCA4 (SWI/SNF related BAF chromatin remodeling complex subunit ATPase 4)
- PSMC4 (proteasome 26S subunit, ATPase 4)
- PPP6C (protein phosphatase 6 catalytic subunit)
- SCAP (SREBF chaperone)
- UBC (ubiquitin C)
- HNRNPM (heterogeneous nuclear ribonucleoprotein M)
- EZH2 (enhancer of zeste 2 polycomb repressive complex 2 subunit)
- GTF3A (general transcription factor IIIA)
- MYL12A (myosin light chain 12A)
- FOXL2 (forkhead box L2)
- LIMD1 (LIM domain containing 1)
- LOC442028 (uncharacterized LOC442028)

Set: HPAFII-pancreas
